Organism: Homo sapiens
Source: Harmonizome dataset GO Biological Process Annotations 2015
Set type: biological process

Genes (15):
NIPAL4, NIPAL1, CNNM2, CLDN16, KCNJ2, ZDHHC13, TUSC3, NIPA1, MMGT1, MRS2, MAGT1, NIPAL3, ZDHHC17, NIPA2, NIPAL2

Gene set: magnesium ion transport
The directed movement of magnesium (Mg) ions into, out of or within a cell, or between cells, by means of some agent such as a transporter or pore. (Gene Ontology, GO_0015693)
Link: http://amigo.geneontology.org/amigo/term/GO:0015693
